Organism: Homo sapiens
Source: Harmonizome dataset CCLE Cell Line Gene CNV Profiles
Set type: cell line
Association: gene-cell line associations by copy number variation of gene across cell lines
Measurement: copy number variation by microarray

High copy number (15):
PRAMEF4, PRAMEF10, RNASE2CP, TMPRSS2, LOC649330, HNRNPCL1, MYO18B, B3GAT2, FAM90A2P, ZNF705D, LOC392196, PRAMEF2, USP17L7, USP17L2, FAM66D

Low copy number (28):
- STAT4 (signal transducer and activator of transcription 4)
- CSMD3 (CUB and Sushi multiple domains 3)
- THAP7-AS1 (THAP7 antisense RNA 1)
- ROCK2 (Rho associated coiled-coil containing protein kinase 2)
- ADAM28 (ADAM metallopeptidase domain 28)
- THAP7 (THAP domain containing 7)
- PHF20L1 (PHD finger protein 20 like 1)
- OCM2 (oncomodulin 2)
- PUS7 (pseudouridine synthase 7)
- MYO1H (myosin IH)
- CHST9 (carbohydrate sulfotransferase 9)
- ANKRD36B (ankyrin repeat domain 36B)
- MGC16025
- TMTC2 (transmembrane O-mannosyltransferase targeting cadherins 2)
- SUPT3H (SPT3 homolog, SAGA and STAGA complex component)
- PLD5 (phospholipase D family member 5)
- VSTM2B (V-set and transmembrane domain containing 2B)
- TMTC1 (transmembrane O-mannosyltransferase targeting cadherins 1)
- CT45A1 (cancer/testis antigen family 45 member A1)
- KCNQ3 (potassium voltage-gated channel subfamily Q member 3)
- GABRB3 (gamma-aminobutyric acid type A receptor subunit beta3)
- SDK1 (sidekick cell adhesion molecule 1)
- ZMYM5 (zinc finger MYM-type containing 5)
- PAX5 (paired box 5)
- RIMS1 (regulating synaptic membrane exocytosis 1)
- CT45A2 (cancer/testis antigen family 45 member A2)
- CT45A3 (cancer/testis antigen family 45 member A3)
- FSHR (follicle stimulating hormone receptor)

Gene set: T24
